Autosomal recessive spastic paraplegia type 45
Homo sapiens, Orphanet rare diseases and associated genes

Autosomal recessive spastic paraplegia type 45 is a rare, pure or complex form of hereditary spastic paraplegia characterized by onset in infancy of progressive lower limb spasticity, abnormal gait, increased deep tendon reflexes and extensor plantar responses, that may be associated with intellectual disability. Additional signs, such as contractures in the lower limbs, amyotrophy, clubfoot and optic atrophy, have also been reported.

Identifier: ORPHA:320396
Parent terms: is a Pure or complex autosomal recessive spastic paraplegia; is a Rare syndromic intellectual disability without multiple congenital anomalies/dysmorphic syndrome

Associated genes (1):
- NT5C2 (5'-nucleotidase, cytosolic II): disease-causing germline mutation(s), PMID:24482476
